Relations of Homo sapiens DUSP15 in curated interaction databases, through Pathway Commons

DUSP15 interacts with ABL1 (IntAct) [PMID 17474147]; ANKRD28 (BioGRID) [PMID 28675297]; ANKRD52 (BioGRID) [PMID 28675297]; CRACR2A (BioGRID) [PMID 33961781]; CRELD2 (BioGRID) [PMID 33961781]; CRK (IntAct) [PMID 17474147]; CUL4B (BioGRID) [PMID 30945288]; DICER1 (BioGRID) [PMID 28675297]; ELAVL1 (BioGRID) [PMID 19322201]; FYN (IntAct) [PMID 17474147]; GALT (BioGRID) [PMID 33961781]; GRB2 (IntAct) [PMID 17474147]; GTF2I (BioGRID) [PMID 28675297]; GTF3C1 (BioGRID) [PMID 28675297]; HLCS (IntAct/BioGRID) [PMID 28330616]; IGF1R (IntAct/BioGRID) [PMID 28065597]; LRPPRC (BioGRID) [PMID 28675297]; MYC (IntAct) [PMID 21150319]; NCK1 (IntAct) [PMID 17474147]; PCK1 (BioGRID) [PMID 33961781]; PIK3R1 (IntAct) [PMID 17474147]; PLCG1 (IntAct) [PMID 17474147]; POLE (BioGRID) [PMID 28675297]; PPP6R3 (BioGRID) [PMID 28675297]; PSMC3 (IntAct/BioGRID) [PMID 28330616].
DUSP15 interacts with PSMC5 (IntAct/BioGRID) [PMID 28330616]; PSMD1 (IntAct/BioGRID) [PMID 28330616]; PSMD13 (IntAct/BioGRID) [PMID 28330616]; PSMD2 (IntAct/BioGRID) [PMID 28330616]; PSMD3 (IntAct/BioGRID) [PMID 28330616]; PSMD6 (IntAct/BioGRID) [PMID 28330616]; PSMD7 (IntAct/BioGRID) [PMID 28330616]; PTK7 (IntAct/BioGRID) [PMID 28065597]; PTPN5 (IntAct/BioGRID) [PMID 28330616]; RPS17 (BioGRID) [PMID 28675297]; SIRT1 (BioGRID) [PMID 28675297]; SMC4 (BioGRID) [PMID 28675297]; SRC (IntAct) [PMID 17474147]; USP34 (BioGRID) [PMID 28675297]; USP47 (BioGRID) [PMID 28675297]; VAPA (BioGRID) [PMID 28675297]; VAPB (BioGRID) [PMID 28675297].